Organism: Homo sapiens
Source: miEAA, miRTarBase mature

microRNAs (2):
- hsa-miR-193a-3p
- hsa-miR-375-3p

microRNA set: NAGPA
